Organism: Homo sapiens
Source: Rat Genome Database disease ontology annotations
Evidence codes: IAGP association of genotype and phenotype

Genes annotated directly (4):
- CRELD1 (CRELD disulfide isomerase 1): IAGP from ClinVar
- NR2F2 (nuclear receptor subfamily 2 group F member 2): IAGP from ClinVar; IAGP from OMIM; IAGP from ClinVar PMID:10215630; 3 more
- BMP7 (bone morphogenetic protein 7): IAGP from ClinVar
- XIRP2 (xin actin binding repeat containing 2): IAGP from ClinVar PMID:25741868

Disease: Congenital Heart Defects, Multiple Types, 4
Identifier: DOID:9002809
Synonyms: CHTD4; multiple types of congenital heart defects 4
Parent terms: is a Congenital Heart Defects, Multiple Types
